# WNT5A-dependent Internalization Of FZD2, FZD5 And ROR2 R-HSA-5140745

Organism: Homo sapiens
Source: Enrichr library Reactome 2022
Set type: genes taking part in a curated pathway
Resource: https://reactome.org/download-data

Genes (11):
- AP2M1 (adaptor related protein complex 2 subunit mu 1)
- CLTC (clathrin heavy chain)
- CLTB (clathrin light chain B)
- AP2B1 (adaptor related protein complex 2 subunit beta 1)
- WNT5A (Wnt family member 5A)
- CLTA (clathrin light chain A)
- RORA (RAR related orphan receptor A)
- FZD2 (frizzled class receptor 2)
- AP2A1 (adaptor related protein complex 2 subunit alpha 1)
- AP2S1 (adaptor related protein complex 2 subunit sigma 1)
- AP2A2 (adaptor related protein complex 2 subunit alpha 2)
